microRNA set: DLEU1
Species: Homo sapiens
Database: miEAA, miRTarBase mature

microRNAs (30):
- hsa-miR-124-3p
- hsa-miR-125a-3p
- hsa-miR-150-5p
- hsa-miR-2116-3p
- hsa-miR-3714
- hsa-miR-371a-5p
- hsa-miR-371b-5p
- hsa-miR-372-5p
- hsa-miR-373-5p
- hsa-miR-378a-5p
- hsa-miR-3910
- hsa-miR-3934-5p
- hsa-miR-4264
- hsa-miR-4421
- hsa-miR-4713-5p
- hsa-miR-4736
- hsa-miR-4797-3p
- hsa-miR-488-5p
- hsa-miR-506-3p
- hsa-miR-532-3p
- hsa-miR-5699-3p
- hsa-miR-616-5p
- hsa-miR-622
- hsa-miR-640
- hsa-miR-6790-3p
- hsa-miR-6808-5p
- hsa-miR-6821-3p
- hsa-miR-6893-5p
- hsa-miR-764
- hsa-miR-940
